PMC2724047__F5
Homo sapiens, Harmonizome dataset PFOCR Pathway Figure Associations 2024

Major cell signaling pathways activated by bile acids in hepatocytes (Pathway Figure Optical Character Recognition, )

Study: PMC2724047
Link: https://pfocr.wikipathways.org/figures/PMC2724047__F5.html
Set type: pathway
Association: protein-pathway associations extracted from figures in published literature
Measurement: association by literature curation

Genes (7):
HRAS, CDC42, AKT2, ERBB2, ERBB3, FGFR4, PDK1
